Serine/threonine PP2A-alpha (PPP2CA)
Therapeutic Target Database, clinical trial target

Gene: PPP2CA
Synonyms: Serine/threonine-protein phosphatase 2A catalytic subunit alpha isoform; Replication protein C; RP-C; PP2A-alpha
Class: Phosphoric monoester hydrolase
EC number: EC 3.1.3.16
Function: PP2A can modulate the activity of phosphorylase B kinase casein kinase 2, mitogen-stimulated S6 kinase, and MAP-2 kinase. Cooperates with SGO2 to protect centromeric cohesin from separase-mediated cleavage in oocytes specifically during meiosis I. Can dephosphorylate SV40 large T antigen and p53/TP53. Activates RAF1 by dephosphorylating it at 'Ser-259'. PP2A is the major phosphatase for microtubule-associated proteins (MAPs).

Drugs by highest clinical status
Phase 3: VP-102 (inhibitor)
Phase 2: LB-100 (inhibitor)
